# Hemangioendothelioma

Organism: Homo sapiens
Source: Enrichr library Rare Diseases GeneRIF ARCHS4 Predictions
Set type: genes associated with a disease
Resource: https://www.ncbi.nlm.nih.gov/gene/about-generif

Genes (200):
SH3PXD2B, BCAR1, ZC3H12A, RRAS, TLN1, HSPG2, ROBO4, SELENON, B4GALT5, CDH5, SDF4, TNS1, ACTN1, LAMB1, BCL6B, ENG, CLIC4, ISY1-RAB43, ADGRA2, TGFBR2, KIRREL1, ARHGAP31, TRIP10, CHPF2, CNOT12,
NFE2L1, PLXND1, CDC42BPB, TIMP2, LAMC1, PLCB3, H6PD, CAV1, RASIP1, MGAT1, MPRIP, TGOLN2, PXDC1, FOSL2, LRRC32, MYOF, ANO6, KHNYN, NRP1, LRP10, NID1, ADGRF5, PXDN, PACSIN2, CAST,
RRBP1, RBMS1, ITGB1, SUPT6H, RAB35, SNX33, ARAP3, SERPINH1, CEMIP2, ITGB5, PPARD, ITGA5, ESAM, DLL4, COL4A1, LATS2, LTBP2, PVR, TMEM127, ZYX, FLNB, CTNND1, ADAM9, VWF, FLT1,
ACTN4, PLOD1, MYADM, FLNA, MYO9B, PCDH12, JCAD, SEC14L1, APLP2, RAPGEF1, LAMP1, MINK1, MSN, UTRN, IGF2R, CRIM1, SKI, PNPLA6, TBC1D2B, WDR1, AFAP1L1, CSRNP1, IL6ST, ITPRIPL2, DYSF,
ECSCR, TIE1, SMTN, MYH9, ABCC1, SEC61A1, APLN, EMP1, MCL1, TGFB1, TACC1, LAMB2, GNS, DAB2, PHRF1, SPTBN1, TAOK2, OSMR, CAPN2, GJA4, AHNAK, CAVIN1, ARHGEF2, PDGFB, PTPRB,
ATP11A, COL4A2, EHD4, SBNO2, ARHGAP29, EVC, INF2, SHC1, DOCK6, ADGRL4, NDST1, PXN, BCL3, LYVE1, LASP1, MCAM, ECE1, STAT3, HDLBP, FMNL3, CLEC14A, PALM2AKAP2, MYO1C, EPAS1, ZDHHC5,
FNDC3B, NIBAN2, TNS2, GASK1B, TEK, SNX9, CD93, LMNA, HDAC7, SH2B3, MMRN2, TNFRSF1A, NUCB1, FURIN, SOX18, FLII, LRP1, GNG12, ARHGEF11, MAPKAPK2, CTNNA1, SASH1, HYAL2, TPM4, CPD,
NOTCH2, IL13RA1, SLC12A4, PECAM1, PICALM, DENND5A, SOCS3, TNIP1, TRIP12, ZSWIM8, NCOR2, PFKFB3, DNM2, THBS1, TNS3, ACVRL1, EHBP1L1, EHD2, DOCK4, LAMA4, GNAI2, TMBIM1, CYFIP1, MMP14, HEG1
